# Congenital generalized lipodystrophy type 1

Organism: Homo sapiens
Source: Enrichr library Rare Diseases GeneRIF Gene Lists
Set type: genes associated with a disease
Resource: https://www.ncbi.nlm.nih.gov/gene/about-generif

Genes (10):
- LEP (leptin)
- LEPR (leptin receptor)
- CAVIN1 (caveolae associated protein 1)
- ADIPOQ (adiponectin, C1Q and collagen domain containing)
- PPARG (peroxisome proliferator activated receptor gamma)
- AGPAT2 (1-acylglycerol-3-phosphate O-acyltransferase 2)
- BSCL2 (BSCL2 lipid droplet biogenesis associated, seipin)
- CAV1 (caveolin 1)
- FOS (Fos proto-oncogene, AP-1 transcription factor subunit)
- LMNA (lamin A/C)
